CHEMBL7393
Homo sapiens, DSigDB

Evidence: Therapeutic Target Database

Inhibitor (4):
DRD1, DRD3, DRD4, DRD5
